# SMAD1 (SMAD family member 1) (part 3 of 6)

Organism: Homo sapiens
Source: GTRD 20.06
Method: at least one ChIP-seq meta-cluster of the factor in the promoter, -1000 to +100 bp from the transcription start site

Bound genes, continued:
ENSG00000252410, ENSG00000252719, ENSG00000253086, ENSG00000253105, ENSG00000253133, ENSG00000253173, ENSG00000253186, ENSG00000253227, ENSG00000253228, ENSG00000253234, ENSG00000253266, ENSG00000253269, ENSG00000253320, ENSG00000253330, ENSG00000253379, ENSG00000253390, ENSG00000253394, ENSG00000253395, ENSG00000253410, ENSG00000253445, ENSG00000253477, ENSG00000253483, ENSG00000253507, ENSG00000253535, ENSG00000253549,
ENSG00000253552, ENSG00000253553, ENSG00000253582, ENSG00000253603, ENSG00000253618, ENSG00000253633, ENSG00000253660, ENSG00000253669, ENSG00000253677, ENSG00000253688, ENSG00000253695, ENSG00000253720, ENSG00000253852, ENSG00000253865, ENSG00000253879, ENSG00000253882, ENSG00000253887, ENSG00000253917, ENSG00000253940, ENSG00000253981, ENSG00000254042, ENSG00000254054, ENSG00000254067, ENSG00000254091, ENSG00000254111,
ENSG00000254192, ENSG00000254233, ENSG00000254240, ENSG00000254271, ENSG00000254279, ENSG00000254363, ENSG00000254481, ENSG00000254483, ENSG00000254553, ENSG00000254590, ENSG00000254635, ENSG00000254644, ENSG00000254678, ENSG00000254687, ENSG00000254692, ENSG00000254699, ENSG00000254732, ENSG00000254749, ENSG00000254762, ENSG00000254789, ENSG00000254791, ENSG00000254842, ENSG00000254854, ENSG00000254860, ENSG00000254893,
ENSG00000254929, ENSG00000254973, ENSG00000254974, ENSG00000254979, ENSG00000255050, ENSG00000255073, ENSG00000255075, ENSG00000255121, ENSG00000255136, ENSG00000255139, ENSG00000255144, ENSG00000255198, ENSG00000255234, ENSG00000255236, ENSG00000255254, ENSG00000255292, ENSG00000255329, ENSG00000255400, ENSG00000255432, ENSG00000255439, ENSG00000255443, ENSG00000255469, ENSG00000255502, ENSG00000255507, ENSG00000255508,
ENSG00000255513, ENSG00000255517, ENSG00000255519, ENSG00000255530, ENSG00000255533, ENSG00000255568, ENSG00000255606, ENSG00000255641, ENSG00000255663, ENSG00000255672, ENSG00000255679, ENSG00000255730, ENSG00000255760, ENSG00000255790, ENSG00000255819, ENSG00000255835, ENSG00000255872, ENSG00000255921, ENSG00000255958, ENSG00000255966, ENSG00000255968, ENSG00000255992, ENSG00000256004, ENSG00000256028, ENSG00000256100,
ENSG00000256155, ENSG00000256164, ENSG00000256206, ENSG00000256248, ENSG00000256372, ENSG00000256377, ENSG00000256407, ENSG00000256448, ENSG00000256464, ENSG00000256500, ENSG00000256514, ENSG00000256566, ENSG00000256591, ENSG00000256594, ENSG00000256632, ENSG00000256681, ENSG00000256725, ENSG00000256742, ENSG00000256825, ENSG00000256826, ENSG00000256837, ENSG00000256861, ENSG00000256948, ENSG00000256950, ENSG00000256966,
ENSG00000256969, ENSG00000256987, ENSG00000257052, ENSG00000257065, ENSG00000257126, ENSG00000257135, ENSG00000257155, ENSG00000257221, ENSG00000257252, ENSG00000257303, ENSG00000257319, ENSG00000257345, ENSG00000257355, ENSG00000257379, ENSG00000257402, ENSG00000257433, ENSG00000257477, ENSG00000257488, ENSG00000257489, ENSG00000257512, ENSG00000257582, ENSG00000257767, ENSG00000257800, ENSG00000257808, ENSG00000257820,
ENSG00000257839, ENSG00000257878, ENSG00000257920, ENSG00000257953, ENSG00000258017, ENSG00000258051, ENSG00000258072, ENSG00000258082, ENSG00000258101, ENSG00000258107, ENSG00000258179, ENSG00000258215, ENSG00000258224, ENSG00000258230, ENSG00000258256, ENSG00000258285, ENSG00000258311, ENSG00000258325, ENSG00000258332, ENSG00000258376, ENSG00000258384, ENSG00000258402, ENSG00000258404, ENSG00000258411, ENSG00000258446,
ENSG00000258457, ENSG00000258465, ENSG00000258476, ENSG00000258493, ENSG00000258503, ENSG00000258529, ENSG00000258539, ENSG00000258591, ENSG00000258620, ENSG00000258623, ENSG00000258633, ENSG00000258653, ENSG00000258655, ENSG00000258657, ENSG00000258658, ENSG00000258665, ENSG00000258674, ENSG00000258677, ENSG00000258689, ENSG00000258704, ENSG00000258754, ENSG00000258773, ENSG00000258777, ENSG00000258790, ENSG00000258793,
ENSG00000258815, ENSG00000258826, ENSG00000258864, ENSG00000258881, ENSG00000258887, ENSG00000258924, ENSG00000258957, ENSG00000258982, ENSG00000258983, ENSG00000258999, ENSG00000259003, ENSG00000259053, ENSG00000259054, ENSG00000259059, ENSG00000259060, ENSG00000259066, ENSG00000259080, ENSG00000259088, ENSG00000259130, ENSG00000259132, ENSG00000259162, ENSG00000259164, ENSG00000259171, ENSG00000259231, ENSG00000259238,
ENSG00000259251, ENSG00000259265, ENSG00000259273, ENSG00000259280, ENSG00000259288, ENSG00000259300, ENSG00000259315, ENSG00000259316, ENSG00000259319, ENSG00000259337, ENSG00000259347, ENSG00000259348, ENSG00000259349, ENSG00000259354, ENSG00000259372, ENSG00000259404, ENSG00000259424, ENSG00000259425, ENSG00000259457, ENSG00000259459, ENSG00000259467, ENSG00000259474, ENSG00000259475, ENSG00000259522, ENSG00000259560,
ENSG00000259564, ENSG00000259577, ENSG00000259580, ENSG00000259595, ENSG00000259609, ENSG00000259630, ENSG00000259641, ENSG00000259685, ENSG00000259687, ENSG00000259709, ENSG00000259712, ENSG00000259717, ENSG00000259720, ENSG00000259750, ENSG00000259753, ENSG00000259788, ENSG00000259826, ENSG00000259827, ENSG00000259838, ENSG00000259863, ENSG00000259943, ENSG00000259953, ENSG00000260000, ENSG00000260007, ENSG00000260018,
ENSG00000260057, ENSG00000260093, ENSG00000260101, ENSG00000260148, ENSG00000260156, ENSG00000260170, ENSG00000260173, ENSG00000260209, ENSG00000260219, ENSG00000260233, ENSG00000260249, ENSG00000260274, ENSG00000260281, ENSG00000260282, ENSG00000260342, ENSG00000260350, ENSG00000260352, ENSG00000260404, ENSG00000260420, ENSG00000260430, ENSG00000260450, ENSG00000260455, ENSG00000260475, ENSG00000260479, ENSG00000260493,
ENSG00000260498, ENSG00000260519, ENSG00000260521, ENSG00000260526, ENSG00000260537, ENSG00000260565, ENSG00000260624, ENSG00000260669, ENSG00000260729, ENSG00000260735, ENSG00000260742, ENSG00000260774, ENSG00000260778, ENSG00000260795, ENSG00000260803, ENSG00000260806, ENSG00000260828, ENSG00000260861, ENSG00000260874, ENSG00000260927, ENSG00000260992, ENSG00000261002, ENSG00000261029, ENSG00000261067, ENSG00000261071,
ENSG00000261147, ENSG00000261208, ENSG00000261220, ENSG00000261242, ENSG00000261332, ENSG00000261348, ENSG00000261349, ENSG00000261416, ENSG00000261420, ENSG00000261423, ENSG00000261427, ENSG00000261431, ENSG00000261459, ENSG00000261471, ENSG00000261485, ENSG00000261553, ENSG00000261574, ENSG00000261575, ENSG00000261595, ENSG00000261635, ENSG00000261717, ENSG00000261761, ENSG00000261832, ENSG00000261884, ENSG00000261886,
ENSG00000262001, ENSG00000262099, ENSG00000262352, ENSG00000262420, ENSG00000262481, ENSG00000262583, ENSG00000262633, ENSG00000262660, ENSG00000262691, ENSG00000262703, ENSG00000262728, ENSG00000262810, ENSG00000262879, ENSG00000263013, ENSG00000263020, ENSG00000263212, ENSG00000263237, ENSG00000263293, ENSG00000263307, ENSG00000263370, ENSG00000263482, ENSG00000263585, ENSG00000263648, ENSG00000263682, ENSG00000263709,
ENSG00000263809, ENSG00000263884, ENSG00000263917, ENSG00000263934, ENSG00000263963, ENSG00000264031, ENSG00000264057, ENSG00000264070, ENSG00000264116, ENSG00000264138, ENSG00000264187, ENSG00000264289, ENSG00000264300, ENSG00000264488, ENSG00000264538, ENSG00000264545, ENSG00000264668, ENSG00000264772, ENSG00000264914, ENSG00000264920, ENSG00000265008, ENSG00000265028, ENSG00000265118, ENSG00000265257, ENSG00000265293,
ENSG00000265316, ENSG00000265342, ENSG00000265451, ENSG00000265758, ENSG00000265798, ENSG00000265818, ENSG00000265888, ENSG00000266190, ENSG00000266202, ENSG00000266256, ENSG00000266282, ENSG00000266304, ENSG00000266441, ENSG00000266824, ENSG00000266904, ENSG00000266929, ENSG00000266955, ENSG00000266969, ENSG00000266978, ENSG00000266984, ENSG00000267001, ENSG00000267002, ENSG00000267059, ENSG00000267110, ENSG00000267120,
ENSG00000267121, ENSG00000267140, ENSG00000267146, ENSG00000267174, ENSG00000267179, ENSG00000267228, ENSG00000267239, ENSG00000267261, ENSG00000267265, ENSG00000267268, ENSG00000267278, ENSG00000267280, ENSG00000267282, ENSG00000267299, ENSG00000267314, ENSG00000267322, ENSG00000267325, ENSG00000267334, ENSG00000267340, ENSG00000267360, ENSG00000267375, ENSG00000267376, ENSG00000267385, ENSG00000267475, ENSG00000267477,
ENSG00000267480, ENSG00000267484, ENSG00000267519, ENSG00000267530, ENSG00000267552, ENSG00000267598, ENSG00000267658, ENSG00000267699, ENSG00000267737, ENSG00000267740, ENSG00000267751, ENSG00000267764, ENSG00000267778, ENSG00000267852, ENSG00000267858, ENSG00000267952, ENSG00000267986, ENSG00000267990, ENSG00000268173, ENSG00000268222, ENSG00000268230, ENSG00000268267, ENSG00000268364, ENSG00000268400, ENSG00000268620,
ENSG00000268643, ENSG00000268669, ENSG00000268744, ENSG00000268758, ENSG00000268784, ENSG00000268790, ENSG00000268804, ENSG00000268849, ENSG00000268858, ENSG00000268870, ENSG00000268879, ENSG00000268889, ENSG00000268892, ENSG00000268957, ENSG00000269014, ENSG00000269019, ENSG00000269026, ENSG00000269038, ENSG00000269110, ENSG00000269145, ENSG00000269181, ENSG00000269243, ENSG00000269303, ENSG00000269476, ENSG00000269514,
ENSG00000269516, ENSG00000269533, ENSG00000269580, ENSG00000269588, ENSG00000269590, ENSG00000269646, ENSG00000269749, ENSG00000269755, ENSG00000269859, ENSG00000269921, ENSG00000269954, ENSG00000269961, ENSG00000269968, ENSG00000270008, ENSG00000270024, ENSG00000270069, ENSG00000270111, ENSG00000270136, ENSG00000270177, ENSG00000270269, ENSG00000270299, ENSG00000270330, ENSG00000270332, ENSG00000270344, ENSG00000270412,
ENSG00000270419, ENSG00000270433, ENSG00000270435, ENSG00000270562, ENSG00000270578, ENSG00000270607, ENSG00000270673, ENSG00000270699, ENSG00000270705, ENSG00000270711, ENSG00000270729, ENSG00000270761, ENSG00000270798, ENSG00000270811, ENSG00000270846, ENSG00000270876, ENSG00000270982, ENSG00000271018, ENSG00000271040, ENSG00000271071, ENSG00000271099, ENSG00000271119, ENSG00000271220, ENSG00000271333, ENSG00000271335,
ENSG00000271343, ENSG00000271361, ENSG00000271380, ENSG00000271414, ENSG00000271443, ENSG00000271495, ENSG00000271538, ENSG00000271576, ENSG00000271616, ENSG00000271618, ENSG00000271631, ENSG00000271784, ENSG00000271849, ENSG00000271853, ENSG00000271855, ENSG00000271888, ENSG00000271918, ENSG00000271938, ENSG00000271943, ENSG00000271949, ENSG00000271980, ENSG00000271991, ENSG00000272057, ENSG00000272081, ENSG00000272086,
ENSG00000272139, ENSG00000272145, ENSG00000272146, ENSG00000272162, ENSG00000272172, ENSG00000272192, ENSG00000272195, ENSG00000272205, ENSG00000272259, ENSG00000272269, ENSG00000272273, ENSG00000272277, ENSG00000272282, ENSG00000272297, ENSG00000272374, ENSG00000272400, ENSG00000272410, ENSG00000272438, ENSG00000272459, ENSG00000272476, ENSG00000272523, ENSG00000272524, ENSG00000272525, ENSG00000272556, ENSG00000272562,
ENSG00000272617, ENSG00000272645, ENSG00000272647, ENSG00000272657, ENSG00000272662, ENSG00000272663, ENSG00000272677, ENSG00000272721, ENSG00000272734, ENSG00000272752, ENSG00000272772, ENSG00000272822, ENSG00000272865, ENSG00000272869, ENSG00000272888, ENSG00000272894, ENSG00000272896, ENSG00000272916, ENSG00000272921, ENSG00000272931, ENSG00000272933, ENSG00000272967, ENSG00000272969, ENSG00000272980, ENSG00000272994,
ENSG00000273004, ENSG00000273015, ENSG00000273046, ENSG00000273049, ENSG00000273062, ENSG00000273084, ENSG00000273106, ENSG00000273129, ENSG00000273137, ENSG00000273154, ENSG00000273155, ENSG00000273184, ENSG00000273189, ENSG00000273217, ENSG00000273249, ENSG00000273257, ENSG00000273269, ENSG00000273270, ENSG00000273272, ENSG00000273291, ENSG00000273297, ENSG00000273299, ENSG00000273331, ENSG00000273345, ENSG00000273432,
ENSG00000273537, ENSG00000273654, ENSG00000273674, ENSG00000273677, ENSG00000273734, ENSG00000273784, ENSG00000273812, ENSG00000273961, ENSG00000274154, ENSG00000274170, ENSG00000274259, ENSG00000274269, ENSG00000274322, ENSG00000274430, ENSG00000274500, ENSG00000274562, ENSG00000274579, ENSG00000274647, ENSG00000274755, ENSG00000274760, ENSG00000274823, ENSG00000274874, ENSG00000274922, ENSG00000275198, ENSG00000275234,
ENSG00000275294, ENSG00000275372, ENSG00000275386, ENSG00000275468, ENSG00000275559, ENSG00000275589, ENSG00000275630, ENSG00000275645, ENSG00000275646, ENSG00000275674, ENSG00000275693, ENSG00000275785, ENSG00000275826, ENSG00000275871, ENSG00000275908, ENSG00000275942, ENSG00000276058, ENSG00000276074, ENSG00000276087, ENSG00000276089, ENSG00000276100, ENSG00000276116, ENSG00000276206, ENSG00000276302, ENSG00000276470,
ENSG00000276496, ENSG00000276528, ENSG00000276576, ENSG00000276609, ENSG00000276706, ENSG00000276718, ENSG00000276784, ENSG00000276805, ENSG00000276892, ENSG00000276991, ENSG00000277013, ENSG00000277072, ENSG00000277108, ENSG00000277112, ENSG00000277142, ENSG00000277192, ENSG00000277320, ENSG00000277324, ENSG00000277427, ENSG00000277444, ENSG00000277465, ENSG00000277469, ENSG00000277502, ENSG00000277509, ENSG00000277511,
ENSG00000277527, ENSG00000277563, ENSG00000277577, ENSG00000277583, ENSG00000277599, ENSG00000277602, ENSG00000277782, ENSG00000277830, ENSG00000277831, ENSG00000277941, ENSG00000278013, ENSG00000278020, ENSG00000278050, ENSG00000278144, ENSG00000278217, ENSG00000278324, ENSG00000278330, ENSG00000278334, ENSG00000278388, ENSG00000278400, ENSG00000278404, ENSG00000278480, ENSG00000278513, ENSG00000278708, ENSG00000278752,
ENSG00000278773, ENSG00000278778, ENSG00000278822, ENSG00000278863, ENSG00000278928, ENSG00000278934, ENSG00000278948, ENSG00000278952, ENSG00000278953, ENSG00000278982, ENSG00000278993, ENSG00000278999, ENSG00000279001, ENSG00000279005, ENSG00000279066, ENSG00000279069, ENSG00000279086, ENSG00000279093, ENSG00000279114, ENSG00000279119, ENSG00000279126, ENSG00000279140, ENSG00000279146, ENSG00000279160, ENSG00000279161,
ENSG00000279164, ENSG00000279174, ENSG00000279212, ENSG00000279221, ENSG00000279229, ENSG00000279259, ENSG00000279300, ENSG00000279306, ENSG00000279320, ENSG00000279322, ENSG00000279334, ENSG00000279344, ENSG00000279348, ENSG00000279359, ENSG00000279362, ENSG00000279368, ENSG00000279369, ENSG00000279393, ENSG00000279396, ENSG00000279407, ENSG00000279409, ENSG00000279415, ENSG00000279430, ENSG00000279431, ENSG00000279444,
ENSG00000279446, ENSG00000279459, ENSG00000279482, ENSG00000279491, ENSG00000279498, ENSG00000279565, ENSG00000279576, ENSG00000279584, ENSG00000279591, ENSG00000279602, ENSG00000279605, ENSG00000279609, ENSG00000279613, ENSG00000279620, ENSG00000279641, ENSG00000279673, ENSG00000279689, ENSG00000279691, ENSG00000279692, ENSG00000279699, ENSG00000279708, ENSG00000279711, ENSG00000279713, ENSG00000279719, ENSG00000279742,
ENSG00000279744, ENSG00000279752, ENSG00000279766, ENSG00000279775, ENSG00000279781, ENSG00000279799, ENSG00000279803, ENSG00000279821, ENSG00000279840, ENSG00000279845, ENSG00000279865, ENSG00000279884, ENSG00000279886, ENSG00000279901, ENSG00000279913, ENSG00000279925, ENSG00000279939, ENSG00000279959, ENSG00000279964, ENSG00000279977, ENSG00000280022, ENSG00000280040, ENSG00000280046, ENSG00000280104, ENSG00000280129,
ENSG00000280138, ENSG00000280139, ENSG00000280140, ENSG00000280153, ENSG00000280155, ENSG00000280161, ENSG00000280167, ENSG00000280186, ENSG00000280187, ENSG00000280188, ENSG00000280211, ENSG00000280215, ENSG00000280221, ENSG00000280247, ENSG00000280277, ENSG00000280303, ENSG00000280320, ENSG00000280326, ENSG00000280331, ENSG00000280347, ENSG00000280359, ENSG00000280363, ENSG00000280406, ENSG00000280426, ENSG00000280429,
ENSG00000280440, ENSG00000280530, ENSG00000280671, ENSG00000280778, ENSG00000280893, ENSG00000280959, ENSG00000280987, ENSG00000281010, ENSG00000281162, ENSG00000281311, ENSG00000281348, ENSG00000281501, ENSG00000281613, ENSG00000281655, ENSG00000281656, ENSG00000281676, ENSG00000281760, ENSG00000281808, ENSG00000281937, ENSG00000281938, ENSG00000282024, ENSG00000282278, ENSG00000282381, ENSG00000282527, ENSG00000282682,
ENSG00000282827, ENSG00000282836, ENSG00000282840, ENSG00000282870, ENSG00000282907, ENSG00000282988, ENSG00000282996, ENSG00000283023, ENSG00000283117, ENSG00000283142, ENSG00000283143, ENSG00000283155, ENSG00000283189, ENSG00000283208, ENSG00000283224, ENSG00000283233, ENSG00000283234, ENSG00000283263, ENSG00000283299, ENSG00000283321, ENSG00000283352, ENSG00000283422, ENSG00000283440, ENSG00000283515, ENSG00000283528,
ENSG00000283549, ENSG00000283553, ENSG00000283563, ENSG00000283577, ENSG00000283580, ENSG00000283590, ENSG00000283619, ENSG00000283620, ENSG00000283623, ENSG00000283627, ENSG00000283635, ENSG00000283669, ENTPD1, ENTPD1-AS1, ENTPD3-AS1, ENTPD4, ENTPD5, ENTPD6, ENTPD7, ENTPD8, ENTR1, ENTREP2, ENTREP3, ENY2, EOGT,
EOLA1, EOLA1-DT, EOLA2, EOLA2-DT, EP300, EP400, EP400P1, EPB41, EPB41L1, EPB41L2, EPB41L3, EPB41L4A, EPB41L4B, EPB41L5, EPB42, EPC1, EPC1-AS1, EPC2, EPCAM, EPCIP-AS1, EPDR1, EPG5, EPHA1, EPHA1-AS1, EPHA2,
EPHA4, EPHA5, EPHA5-AS1, EPHA7, EPHB1, EPHB3, EPHB4, EPHB6, EPHX1, EPHX2, EPHX3, EPM2A, EPM2A-DT, EPM2AIP1, EPN1, EPN2, EPN2-AS1, EPN3, EPOR, EPPIN, EPRS1, EPS15, EPS15-AS1, EPS15L1, EPS8,
EPS8L1, EPS8L2, EPSTI1, ERAL1, ERAP1, ERAP2, ERBB2, ERBB3, ERBB4, ERBIN, ERC1, ERC2, ERCC1, ERCC2, ERCC3, ERCC4, ERCC5, ERCC6, ERCC6L2, ERCC6L2-AS1, EREG, ERF, ERFE, ERG28, ERGIC1,
ERGIC2, ERH, ERI1, ERI2, ERI3, ERICH1, ERICH6B, ERLEC1, ERLIN1, ERLIN2, ERLN, ERMAP, ERMARD, ERMN, ERMP1, ERN1, ERN2, ERO1A, ERO1B, ERP27, ERP29, ERP44, ERRFI1, ERV3-1, ERVE-5,
ERVK3-1, ESAM, ESAM-AS1, ESCO1, ESCO2, ESF1, ESM1, ESPL1, ESPN, ESR2, ESRP1, ESRRA, ESRRB, ESS2, ESYT1, ESYT3, ETAA1, ETF1, ETFA, ETFB, ETFBKMT, ETFDH, ETFRF1, ETNK1, ETNK1-DT,
ETNK2, ETNPPL, ETS1, ETS2, ETV1, ETV2, ETV3, ETV4, ETV5, ETV6, EVA1A, EVA1A-AS, EVA1C, EVI2A, EVI2B, EVI5, EVI5L, EVL, EVPLL, EVX1, EWSR1, EXD2, EXD3, EXO1, EXOC1,
EXOC2, EXOC3, EXOC3L1, EXOC3L2, EXOC3L4, EXOC4, EXOC5, EXOC6, EXOC7, EXOG, EXOSC1, EXOSC10, EXOSC2, EXOSC3, EXOSC4, EXOSC5, EXOSC6, EXOSC7, EXOSC8, EXOSC9, EXPH5, EXT1, EXT2, EXTL1, EXTL2,
EXTL3, EXTL3-AS1, EYA1, EYA3, EYA4, EYS, EZH1, EZH2, EZR, EZR-AS1, F11, F11R, F12, F13A1, F2RL3, F3, F8, FA2H, FAABTP, FAAH, FAAP100, FAAP20, FAAP24, FABP5P3, FABP5P5,
FADD, FADS1, FADS2, FADS6, FAF1, FAF2, FAH, FAHD1, FAHD2A, FAIM, FALEC, FAM107A, FAM107B, FAM110A, FAM110B, FAM110D, FAM114A1, FAM114A2, FAM117A, FAM117B, FAM120A, FAM120AOS, FAM120B, FAM120C, FAM124A,
FAM131A, FAM131B, FAM131B-AS2, FAM133B, FAM133GP, FAM135A, FAM135A-AS1, FAM135B, FAM13A, FAM13B, FAM13C, FAM149A, FAM149B1, FAM151B, FAM151B-DT, FAM153A, FAM153CP, FAM157A, FAM161B, FAM162A, FAM162B, FAM167A, FAM168A, FAM168B, FAM169A,
FAM171A1, FAM171A2, FAM171B, FAM174B, FAM174C, FAM177B, FAM178B, FAM181A, FAM181A-AS1, FAM181B, FAM184A, FAM186A, FAM187A, FAM193A, FAM193B, FAM199X, FAM204A, FAM20A, FAM20B, FAM20C, FAM216A, FAM216B, FAM217B, FAM21EP, FAM221A,
FAM222A, FAM222B, FAM227B, FAM228B, FAM229B, FAM234A, FAM234B, FAM239A, FAM241A, FAM241B, FAM24B, FAM32A, FAM3C, FAM47E, FAM47E-STBD1, FAM53A, FAM53B, FAM66C, FAM76A, FAM76B, FAM78A, FAM78B, FAM81A, FAM81B, FAM86C1P,
FAM86EP, FAM86FP, FAM86GP, FAM87B, FAM89A, FAM89B, FAM8A1, FAM91A1, FAN1, FANCA, FANCB, FANCD2, FANCE, FANCG, FANCI, FANCL, FANCM, FANK1, FAR1, FAR2, FAR2-AS1, FARP1, FARP2, FARS2-AS2, FARSA,
FAS, FASN, FASTK, FASTKD1, FASTKD3, FASTKD4, FASTKD5, FAT1, FAT2, FAT3, FAU, FAUP4, FAXC, FAXDC2, FBF1, FBH1, FBL, FBLN1, FBLN2, FBLN7, FBN2, FBN3, FBP1, FBRS, FBRSL1,
FBXL12, FBXL13, FBXL14, FBXL17, FBXL18, FBXL19, FBXL19-AS1, FBXL2, FBXL20, FBXL3, FBXL4, FBXL5, FBXL6, FBXL8, FBXL9P, FBXO10, FBXO11, FBXO15, FBXO16, FBXO17, FBXO21, FBXO22, FBXO24, FBXO25, FBXO27,
FBXO28, FBXO3, FBXO30, FBXO31, FBXO32, FBXO33, FBXO34, FBXO34-AS1, FBXO36, FBXO38, FBXO4, FBXO41, FBXO42, FBXO44, FBXO45, FBXO46, FBXO48, FBXO5, FBXO6, FBXO7, FBXO8, FBXW11, FBXW2, FBXW4, FBXW4P1,
FBXW5, FBXW7, FBXW8, FBXW9, FCAMR, FCAR, FCER1A, FCER1G, FCER2, FCGR1BP, FCGR1CP, FCGR2A, FCGRT, FCHO1, FCHO2, FCHSD1, FCHSD2, FCMR, FCN1, FCN3, FCRL3-AS1, FCRL6, FCRLA, FCRLB, FCSK,
FDFT1, FDPS, FDX1, FDXACB1, FDXR, FECH, FEM1A, FEM1B, FEN1, FER, FER1L4, FER1L6-AS1, FERD3L, FERMT1, FERMT2, FERMT3, FES, FEV, FEZ2, FFAR2, FFAR3, FGD2, FGD3, FGD4, FGD5-AS1,
FGD6, FGF10, FGF14-AS2, FGF14-IT1, FGF18, FGF2, FGF5, FGF7, FGF8, FGF9, FGFBP2, FGFBP3, FGFR1, FGFR1OP2, FGFR2, FGFR3, FGFR4, FGGY, FGL2, FGR, FH, FHAD1, FHDC1, FHIP1A, FHIP1A-DT,
FHIP1B, FHIP2A, FHIP2B, FHL1, FHL1P1, FHL2, FHL3, FIBCD1, FIBP, FICD, FIG4, FIGNL1, FILIP1, FILIP1L, FIP1L1, FIRRE, FIRRM, FIS1, FIZ1, FJX1, FKBP14, FKBP15, FKBP1A, FKBP2, FKBP3,
FKBP5, FKBP8, FKRP, FKTN, FKTN-AS1, FLACC1, FLAD1, FLCN, FLG-AS1, FLI1, FLII, FLJ13224, FLJ33534, FLJ38576, FLJ46284, FLNA, FLNB, FLNC, FLOT1, FLOT2, FLRT3, FLT1, FLT1P1, FLT3, FLT3LG,
FLVCR1, FLVCR1-DT, FLVCR2, FLYWCH1, FLYWCH2, FMC1, FMC1-LUC7L2, FMN1, FMN2, FMNL1, FMNL2, FMNL3, FMO4, FMO5, FN1, FNBP1, FNBP1L, FNBP4, FNDC1, FNDC11, FNDC3A, FNDC3B, FNDC4, FNIP1, FNIP2,
FNTA, FNTB, FO704657.1, FOCAD, FOCAD-AS1, FOLR2, FOLR3, FOLR3P1, FOS, FOSB, FOSL1, FOSL2, FOSL2-AS1, FOXA1, FOXA3, FOXB1, FOXH1, FOXJ2, FOXJ3, FOXK2, FOXL1, FOXL2, FOXL2NB, FOXM1, FOXN2,
FOXN3, FOXN3-AS1, FOXN4, FOXO1, FOXO3, FOXO4, FOXP1, FOXP4, FOXP4-AS1, FOXRED1, FOXRED2, FPGS, FPGT, FPGT-TNNI3K, FPR1, FPR2, FRA10AC1, FRAS1, FRAT1, FRAT2, FREM2, FRG1, FRG1-DT, FRG1BP, FRG1CP,
FRG1HP, FRMD4A, FRMD4B, FRMD5, FRMD6, FRMD6-AS1, FRMD8, FRMPD1, FRRS1, FRS2, FRS3, FRY, FRYL, FSAF1, FSCN1, FSCN3, FSD1L, FSD2, FSIP1, FST, FSTL1, FSTL3, FSTL4, FTCD, FTCDNL1,
FTH1, FTL, FTO, FTSJ1, FTSJ3, FUBP1, FUBP3, FUCA1, FUCA2, FUNDC1, FUNDC2, FUOM, FURIN, FUS, FUT8, FUT9, FXN, FXNP2, FXR1, FXR2, FXYD2, FXYD5, FXYD6, FYB1, FYCO1,
FYN, FYRD1, FYTTD1, FZD1, FZD3, FZD4, FZD4-DT, FZD5, FZD6, FZD7, FZD8, FZR1, G2E3, G2E3-AS1, G3BP1, G3BP2, G6PC3, G6PD, GAA, GAB1, GAB2, GABARAP, GABARAPL1, GABARAPL2, GABBR1,
GABBR2, GABPA, GABPB1, GABPB2, GABRA1, GABRB3, GABRE, GAD1, GADD45A, GADD45B, GADD45GIP1, GADL1, GAK, GAL3ST4, GALC, GALE, GALK1, GALK2, GALM, GALNS, GALNT10, GALNT11, GALNT12, GALNT16, GALNT17,
GALNT2, GALNT3, GALNT4, GALNT7, GALNT7-DT, GALNTL6, GALR2, GAMT, GAN, GANAB, GANC, GAPDH, GAPDHP16, GAPLINC, GAPT, GAPVD1, GAR1, GAR1-DT, GAREM1, GAREM2, GARIN2, GARNL3, GARRE1, GARS1, GART,
GAS1, GAS2, GAS2L1, GAS2L1P2, GAS2L3, GAS5, GAS6-DT, GAS7, GASK1B, GASK1B-AS1, GATA1, GATA2, GATA3, GATA4, GATA6, GATA6-AS1, GATAD1, GATAD2A, GATAD2B, GATB, GATC, GATD1, GATD1-DT, GATM, GBA1,
GBA1LP, GBA2, GBE1, GBF1, GBGT1, GBP3, GBP5, GBX1, GCA, GCAT, GCATP1, GCC1, GCC2, GCC2-AS1, GCDH, GCFC2, GCGR, GCHFR, GCK, GCLC, GCLM, GCNT1, GCNT2, GCNT2P1, GCNT3,
GCOM1, GCSAM, GCSAML, GDAP1, GDAP2, GDF11, GDF15, GDF5, GDF9, GDI1, GDI2, GDPD5, GDPGP1, GEMIN5, GEMIN6, GEMIN7, GEMIN8, GEN1, GET1, GET4, GFER, GFI1B, GFM1, GFM2, GFOD1,
GFOD2, GFOD3P, GFPT1, GFPT2, GFRA2, GFRA3, GFUS, GFY, GGA1, GGA3, GGACT, GGCT, GGCX, GGH, GGN, GGNBP2, GGPS1, GH1, GHET1, GHITM, GHR, GHRHR, GHRL, GID4, GID8,
GIGYF2, GIHCG, GIMAP1, GIMAP1-GIMAP5, GIMAP5, GIMAP6, GIMAP8, GIN1, GINM1, GINS1, GINS2, GINS3, GINS4, GIPC1, GIPC2, GIPR, GIRGL, GIT1, GIT2, GJA3, GJA5, GJC1, GK5, GLA, GLB1,
GLB1L, GLB1L2, GLCCI1, GLCE, GLDC, GLE1, GLG1, GLI1, GLI3, GLI4, GLIPR1, GLIPR1L1, GLIS1, GLIS3, GLMN, GLO1, GLOD4, GLOD5, GLRA3, GLRX2, GLRX3, GLRX3P1, GLRX5, GLS, GLS2,
GLT8D1, GLT8D2, GLTC1, GLTP, GLUD1, GLUD1P2, GLUD1P3, GLUD2, GLUL, GLYATL1, GLYATL1-AS1, GLYCTK, GLYR1, GM2A, GMCL1, GMDS, GMDS-DT, GMEB1, GMEB2, GMFB, GMFG, GMNN, GMPPA, GMPPB, GMPR,
GMPS, GNA12, GNA13, GNA14, GNA14-AS1, GNA15-DT, GNAI2, GNAI3, GNAL, GNAO1, GNAQ, GNAS, GNAT1, GNAT2, GNB1, GNB1-DT, GNB1L, GNB2, GNB3, GNB4, GNB5, GNE, GNG12, GNG12-AS1, GNG2,
GNG5, GNG7, GNGT2, GNL1, GNL2, GNL3, GNL3L, GNPAT, GNPDA1, GNPDA2, GNPNAT1, GNPTAB, GNPTG, GNRHR2, GNS, GOLGA1, GOLGA2, GOLGA2P5, GOLGA3, GOLGA4, GOLGA5, GOLGA7, GOLGA7B, GOLGA7B-DT, GOLGA8B,
GOLGB1, GOLIM4, GOLM2, GOLPH3, GOLT1A, GON4L, GON7, GOPC, GORAB-AS1, GORASP1, GORASP2, GOSR1, GOSR2, GOT1, GOT1-DT, GOT1L1, GOT2, GP1BA, GP1BB, GP2, GP6, GPA33, GPAA1, GPAM, GPANK1,
GPAT3, GPAT4, GPATCH2L, GPATCH3, GPATCH4, GPATCH8, GPBAR1, GPBP1, GPBP1L1, GPC5, GPC5-AS1, GPC6-AS1, GPCPD1, GPD1L, GPD2, GPHRA, GPHRB, GPI, GPKOW, GPN1, GPN2, GPN3, GPNMB, GPR107, GPR108,
GPR132, GPR137, GPR137B, GPR137C, GPR141, GPR146, GPR155, GPR156, GPR157, GPR158, GPR160, GPR161, GPR162, GPR17, GPR171, GPR176, GPR176-DT, GPR18, GPR180, GPR183, GPR19, GPR199P, GPR26, GPR3, GPR34,
GPR35, GPR37, GPR4, GPR55, GPR63, GPR65, GPR68, GPR82, GPR84, GPR85, GPR88, GPR89P, GPRC5A, GPRC5B, GPRC5C, GPRIN1, GPSM1, GPSM2, GPSM3, GPT2, GPX1, GPX3, GPX4, GPX7, GPX8,
GRAMD1A, GRAMD1B, GRAMD1C, GRAMD2B, GRAMD4, GRAP2, GRB2, GRB7, GREB1, GREB1L, GREB1L-DT, GRHL1, GRHL3, GRHPR, GRIA2, GRID1, GRID1-AS2, GRID2, GRIK1-AS3, GRIK3, GRIN2C, GRINA, GRIP1, GRK2, GRK3,
GRK3-AS1, GRK4, GRK5, GRK6, GRM1, GRM8, GRN, GRPEL1, GRPEL2, GRPR, GRSF1, GRWD1, GS1-204I12.4, GSAP, GSDMD, GSDME, GSE1, GSEC, GSG1, GSG1L, GSK3A, GSK3B, GSK3B-DT, GSKIP, GSN,
GSN-AS1, GSPT1, GSR, GSS, GSTA4, GSTCD, GSTM1, GSTM2, GSTM4, GSTO1, GSTO2, GSTP1, GSTZ1, GTF2A1, GTF2A1-AS1, GTF2A2, GTF2B, GTF2E1, GTF2E2, GTF2F1, GTF2F2, GTF2H1, GTF2H2C, GTF2H3, GTF2H4,
GTF2H5, GTF2I, GTF2IP12, GTF2IRD1, GTF2IRD1P1, GTF3A, GTF3C1, GTF3C2, GTF3C2-AS2, GTF3C3, GTF3C4, GTF3C5, GTF3C6, GTPBP1, GTPBP2, GTPBP3, GTPBP4, GTPBP6, GTPBP8, GTSF1, GUCA1B, GUCD1, GUCY1A1, GUCY2D, GUF1,
GUK1, GULP1, GUSB, GUSBP1, GUSBP2, GUSBP5, GVINP1, GVINP2, GVQW3, GXYLT1, GXYLT2, GYG1, GYPA, GYPB, GYPC, GYPE, GYS1, GZF1, GZMA, GZMK, GZMOP, H1-10, H1-2, H1-3, H1-4,
H1-5, H1-9P, H2AC11, H2AC12, H2AC13, H2AC16, H2AC17, H2AC20, H2AC21, H2AC25, H2AC4, H2AC6, H2AC7, H2AC8, H2AL3, H2AX, H2AZ1, H2AZ2, H2AZ2-DT, H2BC1, H2BC11, H2BC12, H2BC13, H2BC15, H2BC16P,
H2BC17, H2BC18, H2BC21, H2BC26, H2BC4, H2BC5, H2BC6, H2BC7, H2BC8, H3-3A, H3-3B, H3C1, H3C10, H3C11, H3C12, H3C13, H3C4, H3C7, H3C9P, H3P11, H3P3, H3P32, H3P41, H3P9, H4C1,
H4C11, H4C12, H4C16, H4C2, H4C3, H4C4, H4C5, H4C8, H4C9, H6PD, HAAO, HABP4, HACD1, HACD2, HACD3, HACD4, HACE1, HACL1, HACL2, HADH, HADHA, HADHB, HAGH, HAGHL, HAL,
HAPLN1, HAPLN2, HAPLN3, HAPSTR1, HAPSTR2, HARBI1, HARS1, HARS2, HAS2, HAS3, HASPIN, HAUS1, HAUS2, HAUS3, HAUS4, HAUS5, HAUS5-DT, HAUS6, HAUS8, HAVCR1, HAVCR2, HAX1, HBB, HBD, HBE1,
HBEGF, HBG2, HBP1, HBS1L, HBZ, HCAR2, HCFC1, HCFC1R1, HCFC2, HCG20, HCG27, HCK, HCLS1, HCN1, HCN3, HCP5, HCST, HDAC1, HDAC10, HDAC11, HDAC11-AS1, HDAC2, HDAC3, HDAC4, HDAC5,
HDAC6, HDAC7, HDAC8, HDAC9, HDDC2, HDDC3, HDGF, HDGFL2, HDHD5, HDHD5-AS1, HDIP1, HDLBP, HEATR1, HEATR5A, HEATR5A-DT, HEBP2, HECA, HECTD1, HECTD2, HECTD4, HECW1, HECW1-IT1, HECW2, HECW2-AS1, HEG1
